Organism: Rattus norvegicus
Source: Rat Genome Database disease ontology annotations
Evidence codes: ISO sequence orthology

Genes annotated directly (1):
- Slc4a2 (solute carrier family 4 member 2): ISO from OMIM; ISO from ClinVar PMID:25741868

Disease: Autosomal Recessive Osteopetrosis 9
A disease characterized by increased bone density and bone fragility, as well as renal failure. Caused by compound heterozygous mutation in the SLC4A2 gene on chromosome 7q36.
Identifier: DOID:9004633
Synonyms: OPTB9; osteopetrosis, Ikegawa type
Parent terms: is a osteopetrosis
